microRNA set: LYPD8
Species: Homo sapiens
Database: miEAA, NPInter mature

microRNAs (2):
hsa-miR-331-3p hsa-miR-31-5p
